Organism: Homo sapiens
Source: Enrichr library Rummagene signatures
Set type: gene sets mined from supplementary tables of open-access papers
Resource: https://rummagene.com/

Labelled down (169):
ABAT, ACADL, ACTA2, ADAMTSL1, ADGRG2, ADGRG5, ADORA3, ADRA2A, ADRA2C, AK5, AKAP7, AKR7A2, AKR7A3, AKR7L, ANKRD1, ANKRD23, ANPEP, ANXA9, APCDD1, AQP1, AQP7, AQP7B, AQP7P3, AQP8, ARRDC4,
ASB16, ASB9, ASCL2, BAAT, C6, CACNG4, CASR, CCDC3, CCN2, CD180, CD5, CD6, CDCA7L, CDKL2, CFAP107, CHODL, CLDN6, CNTN4, COL26A1, CPA4, CRH, CYS1, DACT2, DBP, EDN3,
EIF4E1B, ENHO, EPHA3, EPHA4, ERP27, F13A1, FABP4, FAM135B, FAM171A2, FGF1, FGF19, FHL5, FOXS1, G6PC2, GABRP, GATM, GGT6, GJA3, GP2, GPSM1, GSTA1, GSTA2, GSTA3, GSTA5, HCN4,
HEXIM2, HMGCS2, HTR3A, IGSF21, IL17RE, IQSEC3, IRAG1, ITGB4, KCNF1, KCNJ15, KCNK16, KHK, KLHL13, KRT5, KY, LDLRAD1, LEFTY1, LGI2, LGI3, LRRC10B, LRRC2, LRRC20, MAB21L4, MAFA, MAFB,
MAP2K6, MAT1A, MEP1B, MMP11, MMP28, MS4A6A, MS4A6E, NAGS, NKX2-3, NPTX2, NR0B2, NTHL1, OLFML2A, OTOGL, OXGR1, PDLIM2, PDZK1, PDZK1P1, PLCE1, PNLIPRP2, POU6F2, PPP1R14A, PRSS1, PRSS2, PRSS3,
PRSS3P2, PTF1A, PTGDR2, PYROXD2, RAB3A, RASGRF1, REEP6, RHBDL1, ROBO2, RXRG, SARDH, SCRT1, SERTM1, SFRP5, SGSM1, SHISAL2B, SLC14A1, SLC22A3, SLC25A34, SLC6A19, SLC6A4, SLC8A1, SMIM10, SMIM10L2A, SMIM10L2B,
SPTSSB, STK32B, SYNDIG1L, SYT16, TCEA3, THBS1, TMCC3, TMEM130, TMEM236, TOGARAM2, TRIM46, TTYH1, UPB1, USP18, USP41P, VIL1, WFS1, ZFAT, ZPLD1

Gene set: PMC6857727-Table 5.xlsx-IL1B Shared Down-Downregulated Genes Shared By IL-1B At Both 6 And 24H
Study: PMC6857727
